Organism: Drosophila melanogaster
Source: FlyBase phenotype annotations (phenotypic class, or the anatomical structure affected)

Genes whose perturbation gives this phenotype (3):
- Tm1 (Tropomyosin 1): Tm1<S130510> (somatic clone) PMID:12867499
- wts (warts): wts<x1> (somatic clone & dendritic tree) PMID:16906135
- sav (salvador): sav<3> (somatic clone & dendritic tree) PMID:16906135

Phenotype: dorsal multidendritic neuron ddaC
